peptidyl-lysine dimethylation
Sus scrofa, Gene Ontology annotations

The methylation of peptidyl-lysine to form peptidyl-N6,N6-dimethyl-L-lysine.

Identifier: GO:0018027
Parent terms: is a peptidyl-lysine methylation
Aspect: biological process
Evidence codes: ISS sequence or structural similarity

Genes annotated directly (1):
- SMYD2 (SET and MYND domain containing 2): involved in, ISS
